# negative regulation of neuroblast proliferation

Organism: Sus scrofa
Source: Gene Ontology annotations
Aspect: biological process
Evidence codes: IEA electronic annotation; ISS sequence or structural similarity

Any process that stops, prevents, or reduces the frequency, rate or extent of the proliferation of neuroblasts.

Genes annotated directly (1):
- PTN (pleiotrophin): involved in, ISS; IEA

Identifier: GO:0007406
Synonyms: down regulation of neuroblast proliferation; down-regulation of neuroblast proliferation; downregulation of neuroblast proliferation; suppression of neuroblast proliferation
Parent terms: is a negative regulation of neurogenesis; is a regulation of neuroblast proliferation; is a negative regulation of neural precursor cell proliferation
Regulates: negatively regulates neuroblast proliferation
